DYRK3 (dual specificity tyrosine phosphorylation regulated kinase 3)
Homo sapiens, PTMsigDB

Category: kinase substrate sites from in vitro kinase-to-phosphosite screens

Substrates and sites (231):
- ABLIM1: S115
- ACACA: S104
- ACLY: S656
- ACTN4: T69
- AFAP1: S264
- AHNAK (AHNAK nucleoprotein): S93
- AKT1: S62
- AKT1S1: S82
- ANXA5: S116; T118
- ARFIP2: S222
- ARRB1: T402
- ASPSCR1: S448; S450
- ATP1A1: S228
- ATP5F1A: T64
- ATXN2L: S272
- BET1L: S9
- BIN1: S267; T276
- CAD: S1038
- CALU: T65
- CAPG: S303
- CAPZB: S207; S245
- CARHSP1: S30; S32; S41
- CBFB: S173
- CD44: T720
- CELF1: S161
- CEP44: S331
- CHAF1A: T783
- CHAF1B (chromatin assembly factor 1 subunit B): S410
- CKB: S163; T35
- CLIC1: S146
- CLNS1A: T223
- CLTC: S67
- CNOT12: S498; S983; S984; S691; S695; S601; T501
- COLGALT1: S616
- COPG1: T37
- CTNNA1: T658
- CTNND1: S861
- CTPS1: S574
- CTTN: T401
- DAGLB (diacylglycerol lipase beta): S289; S298
- DBN1: T346
- DCTPP1: S24
- DDI2: S105; T104
- DDX1: S481
- DDX17: S593; S492
- DDX39A: S25
- DHX36: S283
- DIABLO: S177
- DNPH1 (2'-deoxynucleoside 5'-phosphate N-hydrolase 1): S169
- DUT: S88; S243; T127
- DYNC1H1: T3081
- EEF2: S502
- EIF1AD: T33
- EIF2A: S478; S481; T487
- EIF3B: S185
- EIF3H: S290
- EIF3J: T33; T60
- EIF4E: T11
- EIF4G1: T120
- ENO1: S263; S272
- EPB41L2: S386
- EPRS1: T737
- FARP1: S510; S514
- FASN (fatty acid synthase): S974; T976
- FBXO4: S12
- FKBP4: S15
- FLNA: S2311; S2319; S1338
- FOXK1: T436
- FXR2: S603
- G3BP1 (G3BP stress granule assembly factor 1): S231
- GAPDH: T229
- GCLC: S215
- GLCCI1: S105; S108
- GOLGB1 (golgin B1): T2938
- GOLPH3L (golgi phosphoprotein 3 like): S68
- GPS1: S479
- GRB2: S100
- GRIPAP1: S659; S660
- GSTO1: S13
- GTF3C1: S848
- GTF3C4: S812
- GTPBP1: S8; S12; S25; S6
- H3-5: T45
- HERC2: S2928
- HMCES (5-hydroxymethylcytosine binding, ES cell specific): S50
- HNRNPA2B1: S198; S199; S351
- HNRNPA3: S333; S334
- HNRNPD (heterogeneous nuclear ribonucleoprotein D): S190; T193
- HNRNPL: S101; T98
- HNRNPR: S426
- HSF1 (heat shock transcription factor 1): T367
- HSP90AB1: S718
- HSP90B1: S552; S42
- HSPD1: S225
- HUWE1: S2888
- HYPK: S65
- IFI16: S168
- IRGQ: S44
- KHDRBS1 (KH RNA binding domain containing, signal transduction associated 1): T33
- KLHDC4: S393
- KPNA2: S55; S62
- KPNB1: S12
- LARP4: S523
- LARP7 (La ribonucleoprotein 7, transcriptional regulator): S258
- LARS1: S396
- LASP1: T104
- LIMCH1: S31; S58; T56
- LMNA: S390; S392
- LMNB1: S28; T20; T25
- LMO7: S345
- LSR: S209
- MAP3K20: S565
- MCM6: S268; T266
- MPST: S15; S17
- MTA2: S53; S435
- MYH10: S1013
- MYH9: S1892
- NAP1L1: T62
- NCAPH: S81
- NDRG3 (NDRG family member 3): S245; S252; S272; T243
- NEK9: S29; S868; S869
- NIBAN2: S611; S628
- NIFK: T234; T238
- NMD3: S462
- NOL3: T114
- NQO1: S82
- NSUN2: S716
- NUCLEOLIN: S563
- NUMA1 (nuclear mitotic apparatus protein 1): S1862
- NUP93: S430
- OTULIN: S76
- PABIR1: S143; S147
- PACSIN3: S319; S327
- PAFAH1B3: T12
- PAICS: S27
- PARD3 (par-3 family cell polarity regulator): S962
- PCBP1: S189; S190
- PCNP: T139
- PDAP1: S19
- PDIA6 (protein disulfide isomerase family A member 6): S245
- PFKM (phosphofructokinase, muscle): S636
- PGK1: S387
- PGM1 (phosphoglucomutase 1): S485
- PHGDH: T78
- PHKB (phosphorylase kinase regulatory subunit beta): S693; S694
- PLIN3: S205; S163; S167; T204
- PLS3: S339
- POLR1C: S258
- PPA2: S317
- PPME1: T55
- PPP1R3D: S46
- PRKAA2: S176
- PRKCSH: S439
- PRP4K: S580
- PRRC2C: S1248
- PSMA4: S13
- PSMA5: S16; S56
- PSMA7: S11
- PSMC3 (proteasome 26S subunit, ATPase 3): S376
- PSMC4: S21; T25
- PXN: S302; S303; S85
- QTRT2: S114
- RABEPK: S82
- RANBP2: S2454; S2462
- RBM10 (RNA binding motif protein 10): S89
- RBMX: S317
- RCN1: T76
- RELCH: S180; S182
- RERE: S679
- RETREG2: S379
- RETREG3: T112
- RPAP1: S80
- RPL13: S97
- RPL27: S39
- RPL5: T232
- RPL8: S14
- RPS14: T107
- RPS2: S190
- RPS20: T6
- RPS27: S11
- RPS6KA3: S715
- RPS6KA4: S682; T687
- RPTOR: S711; T706; T714
- RRM1: S559
- RUVBL2: T360
- RWDD4: S28
- SCRIB: S1541; S1566; S504; T1545
- SDE2 (spliceosome associated SDE2): S183
- SEC16A: S1905
- SEC31A: S799
- SF1: S80
- SGTA (small glutamine rich tetratricopeptide repeat co-chaperone alpha): T81
- SHTN1: S532; T537
- SKIC2: S243; S245
- SLK: S340
- SMC4: S22; S41
- SNW1: S224; S232
- SPAG9: S194
- SPTBN1: T2195
- SQSTM1: S272; T269
- SRRM2: S1415; S1320; S1329; S1648; S1550; S2398; T1413
- SRSF3: S5
- SRSF6: S301; S299
- SRSF9: S211; S216
- SUPT16H: S455
- TAB1: S378
- TBC1D15: T672
- TBCC: S330
- TES: T206
- TJP1: S985
- TKFC: S545
- TNS1: S794
- TOE1: S348
- TOMM70: S91; S96
- TOX4: S152; T150
- TPI1: T214
- TPR: T653
- TRIM25: S100
- TRIM28: S471; T415
- TWF1: S143
- TXLNG: S97
- UBAP1: S207
- UBR5: S110
- UGDH: T88
- USO1: S851; S32
- USP10: S274
- VPS35: S783
- WASHC2C: T276
- WBP11 (WW domain binding protein 11): S237
- WDR44: S561
- ZC3HAV1: T273
